negative regulation of chromosome separation
Bos taurus, Gene Ontology annotations

Any process that stops, prevents or reduces the frequency, rate or extent of chromosome separation.

Identifier: GO:1905819
Synonyms: down regulation of chromosome separation; down-regulation of chromosome separation; downregulation of chromosome separation
Parent terms: is a negative regulation of chromosome segregation; is a regulation of chromosome separation
Regulates: negatively regulates chromosome separation
Child terms with annotated genes: negative regulation of meiotic chromosome separation (2); negative regulation of mitotic sister chromatid separation (21)
Aspect: biological process
Evidence codes: IEA electronic annotation

Genes annotated directly (1):
- TTK (TTK protein kinase): involved in, IEA

Further genes annotated to more specific terms (21):
A0ACM8Q8X2, BIRC5, BUB1, BUB1B, BUB3, FBXO5, HASPIN, KNTC1, LOC101904477, LOC780876, MAD1L1, MOS, PLK1, RAD21, SPDL1, TEX14, TPR, TRIP13, ZW10, ZWILCH, ZWINT
